Phenotype: abnormal cerebellar peduncle morphology
Species: Mus musculus
Database: Mouse Genome Informatics, Mammalian Phenotype annotations of single-gene genotypes
Description: any structural anomaly of any of the three large paired bundles of nerve fibers that connect the cerebellum to the brain stem
Identifier: MP:0009976
Parent terms: is a abnormal cerebellum white matter morphology

Genes whose perturbation gives this phenotype (3):
- Canx (calnexin): Canx<Gt(KST286)Byg>/Canx<Gt(KST286)Byg> PMID:20400506
- Robo2 (roundabout guidance receptor 2): Robo2<tm1Mrt>/Robo2<tm1Mrt> PMID:17392456
- Shank3 (SH3 and multiple ankyrin repeat domains 3): Shank3<tm2.2Yhj>/Shank3<tm2.2Yhj> PMID:27161151
